# positive regulation of non-motile cilium assembly

Organism: Caenorhabditis elegans
Source: Gene Ontology annotations
Aspect: biological process
Evidence codes: IGI genetic interaction; IMP mutant phenotype

Any process that activates or increases the frequency, rate or extent of non-motile cilium assembly.

Genes annotated directly (2):
- dyf-5 (Serine/threonine-protein kinase dyf-5): involved in, IGI with kap-1, osm-3 PMID:17420466
- osm-3 (Osmotic avoidance abnormal protein 3): involved in, IGI with dyf-5, kap-1 PMID:17420466; IGI with kap-1 PMID:17420466; IMP PMID:17420466

Identifier: GO:1902857
Parent terms: is a positive regulation of cilium assembly; is a regulation of non-motile cilium assembly
Regulates: positively regulates non-motile cilium assembly
